Alpha6Beta4Integrin
Mus musculus, NetPath, Enrichment Map gene sets

Note: members projected from human orthologs

Genes (69):
- Abl1 (Abl proto-oncogene 1, non-receptor tyrosine kinase)
- Akt1 (Akt serine/threonine kinase 1)
- Ar (androgen receptor)
- Bad (BCL2-associated agonist of cell death)
- Casp3 (caspase 3)
- Cd151 (CD151 antigen)
- Clca1 (chloride channel accessory 1)
- Col17a1 (collagen, type XVII, alpha 1)
- Dsp (desmoplakin)
- Egfr (epidermal growth factor receptor)
- Eif4e (eukaryotic translation initiation factor 4E)
- Eif4ebp1 (eukaryotic translation initiation factor 4E binding protein 1)
- Eif6 (eukaryotic translation initiation factor 6)
- Ephb2 (Eph receptor B2)
- Erbb2 (erb-b2 receptor tyrosine kinase 2)
- Erbin (Erbb2 interacting protein)
- Fos (Fos proto-oncogene, AP-1 transcription factor subunit)
- Fyn (Fyn proto-oncogene, Src family tyrosine kinase)
- Gab1 (growth factor receptor bound protein 2-associated protein 1)
- Grb2 (growth factor receptor bound protein 2)
- Irs1 (insulin receptor substrate 1)
- Irs2 (insulin receptor substrate 2)
- Itga6 (integrin alpha 6)
- Itgb4 (integrin beta 4)
- Jun (Jun proto-oncogene, AP-1 transcription factor subunit)
- Lama2 (laminin, alpha 2)
- Lama3 (laminin, alpha 3)
- Lama5 (laminin, alpha 5)
- Lamb1 (laminin B1)
- Lamb2 (laminin, beta 2)
- Lamb3 (laminin, beta 3)
- Lamc1 (laminin, gamma 1)
- Lamc2 (laminin, gamma 2)
- Mapk1 (mitogen-activated protein kinase 1)
- Mapk14 (mitogen-activated protein kinase 14)
- Mapk3 (mitogen-activated protein kinase 3)
- Met (met proto-oncogene, receptor tyrosine kinase)
- Mst1r (macrophage stimulating 1 receptor (c-met-related tyrosine kinase))
- Mtor (mechanistic target of rapamycin kinase)
- Mylk3 (myosin light chain kinase 3)
- Ntn1 (netrin 1)
- Pak1 (p21 (RAC1) activated kinase 1)
- Pik3ca (phosphatidylinositol-4,5-bisphosphate 3-kinase catalytic subunit alpha)
- Pik3cb (phosphatidylinositol-4,5-bisphosphate 3-kinase catalytic subunit beta)
- Pik3cd (phosphatidylinositol-4,5-bisphosphate 3-kinase catalytic subunit delta)
- Pik3cg (phosphatidylinositol-4,5-bisphosphate 3-kinase catalytic subunit gamma)
- Pik3r1 (phosphoinositide-3-kinase regulatory subunit 1)
- Pik3r2 (phosphoinositide-3-kinase regulatory subunit 2)
- Plec (plectin)
- Prkca (protein kinase C, alpha)
- Prkcd (protein kinase C, delta)
- Ptk2 (PTK2 protein tyrosine kinase 2)
- Ptpn11 (protein tyrosine phosphatase, non-receptor type 11)
- Rac1 (Rac family small GTPase 1)
- Rhoa (ras homolog family member A)
- Rpsa (ribosomal protein SA)
- Rtkn (rhotekin)
- Sfn (stratifin)
- Shc1 (src homology 2 domain-containing transforming protein C1)
- Smad2 (SMAD family member 2)
- Smad3 (SMAD family member 3)
- Src (src proto-oncogene, non-receptor tyrosine kinase)
- Trp73 (transformation related protein 73)
- Vim (vimentin)
- Yes1 (YES proto-oncogene 1, Src family tyrosine kinase)
- Ywhab (tyrosine 3-monooxygenase/tryptophan 5-monooxygenase activation protein, beta polypeptide)
- Ywhae (tyrosine 3-monooxygenase/tryptophan 5-monooxygenase activation protein, epsilon polypeptide)
- Ywhah (tyrosine 3-monooxygenase/tryptophan 5-monooxygenase activation protein, eta polypeptide)
- Ywhaz (tyrosine 3-monooxygenase/tryptophan 5-monooxygenase activation protein, zeta polypeptide)
